Organism: Homo sapiens
Source: miEAA, miRBase Family precursor

microRNAs (2):
hsa-mir-23b, hsa-mir-23a

microRNA set: mir-23
